# hsa-miR-29a

Organism: Homo sapiens
Source: miRecords validated targets

Validated targets (14):
- BACE1 (beta-secretase 1): PMID 18434550
- CD276 (CD276 molecule): PMID 19584290
- CDC42 (cell division cycle 42): PMID 19079265
- CDK6 (cyclin dependent kinase 6): PMID 19850741
- COL2A1 (collagen type II alpha 1 chain): PMID 21665270
- COL3A1 (collagen type III alpha 1 chain): PMID 20201077
- DNMT3A (DNA methyltransferase 3 alpha): PMID 17890317
- DNMT3B (DNA methyltransferase 3 beta): PMID 17890317
- MCL1 (MCL1 apoptosis regulator, BCL2 family member): PMID 19850741
- PIK3R1 (phosphoinositide-3-kinase regulatory subunit 1): PMID 19079265
- PTEN (phosphatase and tensin homolog): PMID 21573166
- SPARC (secreted protein acidic and cysteine rich): PMID 18390668
- TET1 (tet methylcytosine dioxygenase 1): PMID 19850741
- ZFP36 (ZFP36 zinc finger CCCH-type): PMID 19247375
